Organism: Homo sapiens
Source: ChEA3 tissue library, urinary
Content: genes co-expressed with the factor in samples of this tissue

Co-expressed genes (300):
ADGRL3 ADGRL2 SMAD9 ZBTB10 CSRNP3 FAT4 PCM1 SESN3 NAALAD2 PYGO1 CDON HMCN1 PTPRG KCTD12 NSD1 PCDH18 RFX3 ARHGAP20 LIFR QKI FBN2 DACH1 MYH10 SEMA3D CACHD1
NOTCH2 ZDHHC17 LATS1 TNKS PHF3 ROBO2 NEO1 TCF12 ZNF510 PELI2 MIB1 DENND5B ZBTB34 JMY ATP8A1 SCAF8 CBX5 PEG3 PDS5B ATRNL1 RASSF9 FAT3 SMAD4 C2CD5 LRP6
RBFOX2 PTAR1 AFF3 TMEM131L ZNF189 PCNX1 APC KIDINS220 ZMYM4 UTRN RNF144A BCL2 MED23 ZNF594 GPC6 CNTN1 N4BP2 ITGA9 SMAD5 CDH11 SF3B1 TIA1 ZSCAN26 KLHDC10 CNTN5
FNDC3A DOCK11 C5orf24 PRTG DZIP1 ADD3 ZKSCAN8 KDM3B SETBP1 EPB41L2 SP4 ZCCHC14 ZNF106 MAP3K1 AGTR2 ZNF521 UNC5C NKAIN2 ATG2B BCLAF1 TMEM170B PIK3C2A ZBTB26 FAM8A1 ZNF704
FREM1 CTDSPL2 GUCY1A1 PABPC4L ARL5B CAMK4 POLR2M KIF1B ADAM22 COL21A1 RBM26 GPRASP2 FRAS1 FLRT2 SENP6 ALDH1A2 PLAGL1 HCFC2 FAM168A CGGBP1 TUT4 TEX15 ZNF214 ETNK1 NHLRC2
LRCH2 ZNF318 SENP7 RAP2A SPECC1L TMED8 RABEP1 MEF2A ARB2A IL17RD MYO9A DPY19L3 DCP2 COL25A1 CASD1 ZFX FERMT2 PCDH9 PTPRD RECK ERBB4 DOK6 APPBP2 ST6GAL2 ZNF354C
NID1 AFDN SP3 UBTD2 TSPYL4 PALS1 ANGPT1 PJA2 KLHL9 RAB11FIP2 ZNF644 OLFML1 CNTRL PANK3 PNMA8A SMARCAD1 NREP OGN RLIM PPP1R9A TUB SULT1E1 NCAM1 PDGFRA ZC3H11A
ZEB2 ASXL3 ZFP1 ERCC6L2 EDNRA BMI1 FBXL3 KAT6A SKIC3 KCNT2 GPC3 PRKD3 THAP12 ITGA4 CPED1 HELZ ROBO1 OCA2 BRD8 ZNF300 STAG2 ZNF618 EPHA4 STAG1 TCF4
ENPP1 QSER1 ZFYVE16 ALG10B GJA3 CRACD CCN4 TASOR PHIP MPDZ WDR48 RBAK OSBPL8 ZFR THSD7A TENM4 MGA SDK2 ZNF181 KLHL13 MMP16 BBS10 NEXMIF DMTF1 DICER1
GOPC CDK19 NBEA PAFAH1B1 FMNL2 MEX3B PPM1A ZNF84 KLHL14 FAM117B GDF11 FOXO3 GAB1 CHD8 CCP110 PUM1 EPHA7 RAPGEF6 ZDBF2 CEP120 AFF2 TXNDC16 CCDC8 PIBF1 CEP170
TBC1D4 FSTL1 MATR3 SPIN1 DSEL MOXD1 PHF10 BACE1 ZNF678 PTCH1 CXCL12 PDE3A ZNF518B ZNF184 DMXL1 CNOT6 LEF1 RNF150 RC3H2 TRIL RASSF8 FZD1 TTYH2 TLE4 AKAP11
PCDHGA2 MEIS1 TMTC1 KAT6B DACH2 ALMS1 ZZZ3 DOP1A GXYLT2 ZBTB5 CREBZF RMND5A TP53BP1 DCHS2 CHD1 ZSCAN12 STXBP4 HS3ST3B1 APPL1 TOGARAM1 PRKD1 ZNF260 CCNT1 DNAJC18 MIER3

Transcription factor: KLF12 (KLF transcription factor 12)
